# NR2C1 human tf ARCHS4 coexpression

Organism: Homo sapiens
Source: Enrichr library ARCHS4 TFs Coexp
Set type: genes whose expression correlates most with the named gene across public RNA-seq samples
Resource: http://amp.pharm.mssm.edu/archs4

Genes (299):
FBXO48, RP11-453N18.1, N4BP2, ATAD1, MORF4L2, PSPHP1, DPH6, METTL22, RP11-74M13.4, DDX5, SERINC5, OR7D2, RFX3, DCUN1D1, RP11-335E14.1, ZNF442, PFN1P8, RAB18, IAH1, RP11-17M15.2, SRP9, FNBP1L, FGD4, RGS17, UBE2B,
ZNF429, RP1-217P22.2, AL365202.1, ATG12, RP4-635E18.9, QRSL1, SAR1A, FAM171B, ICE2, RP11-646I6.3, DELEC1, LGSN, RNF2, USP9Y, SLX4IP, PAIP1, CNOT7, CEP83, DCLRE1C, ZFP14, RGPD5, ESD, ZNF195, RIC3, RP11-749H20.3,
TMEM209, PPIL4, VEZT, CTD-2554C21.2, BMS1P1, PAFAH1B2, ZBTB41, TMEM41B, MIR1915HG, DAAM1, NAA20, SPRTN, PAX3, SKP1, COX11, BBS2, MRPS18C, OTUD6A, TMEM270, HMGCLL1, RIMKLB, CCDC38, PALS2, PHIP, N4BP2L2,
CDKAL1, RP11-111M22.2, ESCO1, TTC3, RP11-460E7.8, SPATA6L, ZNF708, EFCAB3, RPL5, ASCC1, RP11-480I12.9, ZNF669, AC016582.2, MORF4L1, VWA7, HNRNPH1, EIF4E, FSD1L, SBNO1, TSTD3P, RP11-631M6.2, KRABD2, MARCHF7, SKINT1L, ZNF140,
AGBL4, MTF2, RP3-415N12.1, CBR4, RARS1P1, ZEB2, RAMAC, ZNHIT3, RRP15, SUPT20H, TIA1, ZNF714, ZNF345, UBE2Q2P2, PSMC6, NFIB, NREP, CCDC138, ZC3H12B, RSPRY1, ZNF91, ZNF160, AMN1, FAM117B, ATRX,
OR4A14P, LRRC40, LHFPL5, STXBP4, DNAJC28, BAG4, TRA2A, DNAJB14, THUMPD1, TTC19, UBE3D, BMPR1A, LIAS, ANAPC13, ZNF626, ZNF286A, MTCO2P27, THOC1, POLI, CSTF1, SNRPE, SANBR, ZNF33B, BET1, PPEF1,
TTC21B, NEMF, CCDC82, SUMO2, ZNF624, FZD3, RP11-420K10.1, ANKRD10, SMU1, ZBTB25, RCN2, PHB1P19, FKBP4P1, PTP4A2P1, SMIM8, UBE2V2, OSTC, OLA1P3, SEH1L, DLL1, UBE2W, MDM4, MRPL42, DNAH14, EIF1B,
STRN3, LSM5, PAN3, ZNF254, SPAG16, HTRA4, CDH2, AL590762.10, SYT14, CSNK1A1, ZNF891, CTD-2311M21.2, GPBP1, ENAH, RO60, MAPK1IP1L, SAMD8, EFHC1, RP11-651P23.2, SUGT1, SNX13, WSB1, HDAC2, HMGN3, RUNX1T1,
CSTF3, STARD4, SKA2, RP11-268I9.1, PPP2R3A, CALM2, TSPAN6, PLEKHA5, HNRNPDL, SMARCE1, SRP14, ZNF695, CCNG1, NDUFA5, HMGB3P7, ASPA, EIF2S3, TAF1L, WNK3, ANKRD36, TP53BP1, ETNK1, CXADR, CENPC, TMSB15A,
ZBED11, CCDC148, TBL1XR1, SOX11, RP11-64D22.1, PPP1R8P1, TIAL1, RAD17, C1orf167, ATAD2B, RP11-484L7.2, ZNF43, SNHG33, ZNF814, ANKRD45, TRAPPC2, RP5-1063M23.3, BTF3L4, ZNF253, RP11-157L3.11, LCLAT1, TAS2R4, TUT4, HCAR1, GTF2A2,
STMN1, CNOT2, CBX5, ZNF486, ZNF99, SHPRH, PSPH, ZNF382, RP11-1070B7.1, PTBP2, TSPYL1, TMTC3, UQCC6, ASB4, HACE1, SOX4, DPYSL2, ANKRD20A19P, UBA6, VBP1, ZNF738, TMEM150C, RP3-449O17.1, NXNL2, TRAPPC11,
MFSD8, RP11-455G16.1, SRSF6, HNRNPA1P29, DZIP3, MBIP, SLC36A4, ABHD18, PIGP, CTD-2301A4.3, AMD1P4, PPP1CB, IFT81, DYNAP, DGKE, WTAP, CCDC90B, BCL11A, SRSF3, NAA25, TVP23C, PUDP, ZNF84, LDHAL6CP
